Disease: oligomeganephronia
Species: Rattus norvegicus
Database: Alliance of Genome Resources disease annotations
Description: A renal hypoplasia characterized by bilateral reduced kidney size with a marked decrease in the total number of nephrons.
Identifier: DOID:0111142
Synonyms: Oligomeganephronic renal hypoplasia
Parent terms: is a renal hypoplasia
Evidence codes: IEA electronic annotation

Associated genes (1):
- Bcl2 (BCL2, apoptosis regulator): implicated via orthology, IEA based on Bcl2 (Mmu)
